GO term: protein import into peroxisome membrane
Species: Saccharomyces cerevisiae S288C
Database: Gene Ontology annotations
Description: The targeting of proteins into the peroxisomal membrane. The process is not well understood, but both signals and mechanism differ from those involved in peroxisomal matrix protein import.
Identifier: GO:0045046
Synonyms: peroxisome membrane protein import; protein transport into peroxisome membrane
Parent terms: is a intracellular protein transport; is a peroxisomal membrane transport; is a protein localization to membrane; is a protein localization to peroxisome; is a establishment of protein localization to peroxisome; is a establishment of protein localization to membrane
Aspect: biological process
Evidence codes: IBA biological aspect of ancestor; IMP mutant phenotype

Genes annotated directly (2):
- PEX3 (Pex3p): involved in, IMP PMID:10637226; IBA
- PEX19 (Pex19p): involved in, IMP PMID:10637226; IBA
